Organism: Homo sapiens
Source: ChEA3 tissue library, retina
Content: genes co-expressed with the factor in samples of this tissue

Co-expressed genes (300):
EXO1, HELLS, POLE, EMC3-AS1, PRIM2, BRCA2, POLQ, STIL, MCM10, FANCD2, TTF2, KNTC1, ATAD2, GPSM2, NUP155, AUNIP, DTL, SGO1, RAD54L, KIFC1, FANCC, KIF24, CENPP, PFN1P2, PRKDC,
PRIM1, NUP43, H2BC14, MRE11, DNA2, TP73, H2AC14, ESPL1, DUTP2, ANAPC1, NCAPD3, H2AC17, NUP188, BRIP1, MTBP, CHEK1, KIF15, MCM6, NLN, H3C11, CCHCR1, NUP153, WDHD1, MSH6, H2AC8,
INTS7, H4C4, FBXO5, CFAP20DC, DHX57, DSCC1, ORC1, CCDC77, IPO9, FANCE, TRAIP, DCLRE1C, H2BC8, H1-5, H4C13, POLE2, JRK, SPDYE1, KIF14, CCDC150, TOPBP1, MDN1, CKAP5, ZNF695, H4C8,
CENPL, CCNE2, DCLRE1B, HEATR1, MCM3, H2BC6, RP1-34B20.21, SKP2, DARS2, RCC2, NBPF20, USP13, ORC2, TCF19, PSMG4, H2AC4, FBXO43, BPHL, PRORSD1P, NUP205, ATG16L2, CENPF, CDC25A, CCDC18, ROBO1,
TATDN2P2, RP4-560B9.6, MMS22L, RP1-179N16.3, H2BC4, NOL9, CDC25C, CCNF, H2BC17, PNPT1, POLR3A, CENPO, WDR76, TAF5L, AC124914.3, H2BC10, RP11-8L18.3, SPDYE6, H3C2, CDKAL1, CAD, RPL7L1, CLDN18, E2F3, GVQW1,
POLR2D, ACRV1, TICRR, CEP83, UCK2, RBM15, PHB1P12, RAD18, GPR52, TRA2B, HUS1, SUV39H2, CEP128, PRDM9, RP11-680L20.1, FANCG, E2F8, ASPM, NUP160, RP11-188C12.2, TRRAP, MCM4, BAZ1A, ZC3HAV1L, MKI67,
NEMP2, CEP85, H2AC18, NCBP1, H2AC16, RP11-397P13.6, VARS2, RFC3, DZIP1L, CHCHD4P5, ZNF239, RPS16P5, H3C12, ORC6, RP11-211A18.2, ZNF852, WDFY2, FANCA, RFC4, BLTP3A, H1-3, CTD-2179L22.1, NVL, RP11-1264N5.1, YRDCP1,
TBC1D7, RP11-365D23.2, EBLN2, OFD1P17, RP11-173G21.1, RP11-648O15.1, CENPK, NCAPH, BMS1P2, RP11-95I19.2, FIGNL1, RP11-102M11.1, RAB5CP1, KNOP1P2, CDCA7, OTULIN, NCAPG2, SENP1, BRD9, COA7, MASTL, C5orf34, POLA2, POU5F1, IQCC,
MCM2, RECQL4, RRM2, RP11-24B13.2, XPO5, CCDC17, RP11-603K19.1, SMYD3, RPS20P15, SPDYE8, ENAH, CTPS1, POM121L7P, SKA1, GGNBP1, RP11-239C9.1, MIS18BP1, ADGB, SRGAP2, POLD3, PAXIP1, RP11-216N14.7, OR7E126P, RP11-211A18.1, RP11-161H23.10,
ZNF107, NUP210, PDZK1P1, CLSPN, CCDC142, KIF18B, CENPA, AC129778.2, RP11-288K12.1, MAPK6P3, AMZ1, RP4-800M22.2, RPL23AP50, RP11-532F6.2, NUTM2G, RUMY1, RP11-381E24.4, H3C1, CTB-2L9.1, YRDCP2, ITPRIPL1, MCM8, MRPS6P2, H2BC7, HSPA8P15,
URB2, G3BP1, ESR2, DDX50P1, ZWINT, RANP3, FGFR4, H3C6, ESCO2, SNRNP40, TAF1A, RBM17P2, TDP1, H2BC13, AP004289.1, FAM186B, CEP57L1, GTF2H2C, ETF1P2, RP11-275F13.3, NDUFA8P1, RP11-2J18.1, EXOSC2, FOXN2, BLACE,
AC114812.9, EFCAB10, RP11-812I20.2, AC073333.1, RP11-834C11.7, NANOGP5, RPL23AP30, HNRNPCP7, CTD-2062A1.2, ZNF485, RP11-117N2.2, ILF2, AHCTF1, EXOSC10, HNRNPA1P49, RP3-348I23.3, MYBL2, FAM204BP, SRPK1, TAF2, ATAD5, ZRANB3, CYCSP24, NDUFA3P2, HTR1DP1

Transcription factor: E2F2 (E2F transcription factor 2)
